Gene set: GOBP_MONOSACCHARIDE_METABOLIC_PROCESS
Species: Mus musculus
Database: MSigDB 2026.2.Mm, GO biological process
Description: monosaccharide metabolic process
Exact source: GO:0005996

Members (299):
Fbp1, Galk2, Igfbp4, Sord, Fuca2, Ppp1ca, Pik3r1, Uxs1, Dgkq, Oas1h, Il6, Kcnq1, Bckdk, Rora, Chst15, Sirt6, Kbtbd2, Per2, Sik1, Man1c1, Hif1a, Fabp5, Snord32a, Hk3, Myc,
Mup1, Hsd17b14, Crtc2, Ero1a, Src, Acadm, Rbks, Ranbp2, Gsto1, Snord35a, Igfbp3, Glb1l2, Man2a1, Foxk1, Acacb, Pck1, Nisch, Dhdh, Gapdhrt, Irs2, Ptpn2, Atp1a2, Pfkm, Adra1b, Pgam1,
G6pd2, Phkb, Mup2, Adipor1, Glyctk, Pgd, Prkag1, Nnmt, Gdf2, Nr3c1, Arpp19, Ins1, Sesn2, Pfkfb4, Dgat2, Rbp4, Rorc, Pfkfb2, Dcxr, Adipoq, Gnpda1, Tox4, Mdh2, Fam3a, Oma1,
Slc25a11, B4galt1, Fuca1, Mapk14, Oas1a, Ep300, Got1, Apod, Slc25a13, Foxo1, Gcg, Hk2, Irs1, Pkm, Pcx, Ppp1r3g, Aldoa, Pdk1, Pfkp, Xylb, Wdtc1, Kat2a, Mir423, Cd101, Erfe,
Slc2a8, Rgn, Mtcl2, Man2b1, Cpt1a, Galk1, Obp2a, Prkag2, Hnf4a, Selenon, Usf1, Tpi1, Gm1110, Oprm1, Mup5, Slc25a12, Eno1, Epm2aip1, Pgk2, Gpld1, Supt20, Gapdh, Lipa, Pmm1, Inppl1,
Cartpt, Slc39a14, Brat1, Gale, Mup11, Npy1r, Slc35b4, Hkdc1, G6pdx, Lep, Wdr5, Gnb3, Akt2, Nkx1-1, Stk11, Pdk3, Mpi, Fbn2, Ins2, C1qtnf2, Gpt2, Oas1e, Fbn1, Cry1, Ppp1r3e,
Nr0b1, Pth, Prkag3, Glb1l, Fuom, Zmpste24, Lepr, Aldoart2, Gpi1, Insr, Mup3, Snord34, Prkaa1, Pgp, Mlycd, Slc37a4, Atf4, Nfe2l1, Mup4, C1qtnf1, Pdk2, Ganc, Sorbs1, Gsto2, Oas1f,
Gpt, Otog, Otogl, Mgat1, Bad, Clk2, Adpgk, Akr1b1, Esrrb, Foxk2, Oas1d, Fpgt, Man2c1, Igf2, Gnmt, Gapdhrt2, Kcnj11, Aldob, Ppp4r3b, Phkg2, Glb1l3, Mst1, Ncoa2, Pofut1, Fgl1,
Pfkl, Ogt, Ppp1r3b, Zfp92, Fabp1, Khk, Chst1, Hk1, Mdh1, Zfp692, Man2a2, Pfkfb1, Bola3, G6pc3, Ddb1, Cbr2, Oas1c, Sirt1, Pgm1, Ppp4r3a, Ppargc1a, Gclc, Creb1, Errfi1, Tkfc,
Pmm2, Adcy10, Bcl2l13, Atf3, Clstn3, Gulo, Serp1, Pgk1, Tff3, C1qtnf3, Pik3ca, Slc23a2, Ctdspl2, Pdk4, Serpina12, Eno2, Dyrk2, Gpd2, Usp7, Gck, Pmaip1, Gpr87, Phka1, Hmgb1, Slc45a3,
Gdpgp1, Sirt7, Glb1, Adora2b, Xpc, Pdx1, Man2b2, Sds, Cd36, C1qtnf12, Onecut1, Atp1a3, Igf1, Gapdhs, Lcmt1, Fbp2, Rpia, Pck2, Slc25a10, G6pc2, Aldh1a7, G6pc1, Yap1, Pgm2, Mir143,
Aldoc, Galm, Lrp5, Hectd4, Pgam2, Aldh1a1, Gpd1, Prkaca, Ppara, Eno3, Fggy, Akt1, Snord33, Car5a, H6pd, Tfap2b, Nln, Akr1a1, Tcf7l2, Nudt5, Kat2b, Fkrp, Galt, Tnf
